MSX2 (msh homeobox 2)
Homo sapiens, ChEA3 tissue library, upper GI

Content: genes co-expressed with the factor in samples of this tissue

Co-expressed genes (300):
RP11-757C15.4, MVB12A, NRIP3, KRT8P51, RPUSD2, ENPP7P10, NOL8, IL17B, ATAD2B, GAS1, ACOX3, RP11-261C10.7, FAN1, FTH1P3, PTMAP8, ZNF559-ZNF177, DIP2B, SOST, RP11-161H23.8, RP11-613F7.1, SRGAP2D, DDX31, ATF2, HSPA1A, EFNB3,
RP11-112N19.2, RP11-558O12.1, ZNF449, RP11-95P9.1, COL24A1, PSTK, CNGA3, PGAM1P5, FOS, ABCG5, AP000866.1, OR2A9P, RADIL, PRX, AC105402.3, IL17RD, GPC4, PGGT1B, WHAMMP2, TMEM213, CHST3, FBXO5, METTL15, PHF21A, SNX7,
FRMD8P1, GFM2, AC013399.3, CPHL1P, PPP1R8, ZNF618, MDGA1, MAGOH, METTL6, GATAD2B, CD55, ANKRD36BP1, GDF6, INTS9, FAM133CP, CA5BP1, SCFD1, IER5, CMB9-22P13.1, CYCS, PMS2P3, CYP27C1, ZKSCAN8, AP4E1, DNTTIP1,
SIK1, CLMN, AC010240.2, SLC33A2, TASOR2, RP11-615I16.1, CASP14, CTD-2369P2.12, RP11-377D9.1, TIMCC, MSANTD2, SFMBT2, CITED2, ANKDD1B, RPL32P34, THUMPD3, SLC9A7P1, GALNT7, ZNF354A, RPS2P52, GFPT1, PSORS1C1, CBX4, ZNF214, ERLIN1,
SNIP1, SLC2A9, TECPR1, CNNM3, FGF1, YBEY, SS18L1, DUSP19, EMC10, RP11-599B13.6, COA5, CHD1, ITPRIP, EID3, GORASP2, HYPK, DUSP6, STAT4, JCAD, RP11-477G18.1, RP11-159H22.1, AP5B1, OTUD1, RP3-423B22.5, NUP160,
RP11-57C13.5, H2BW2, FTH1P10, SRPRB, SEC24A, FGF22, ELOCP33, PIP4P2, DDX20, IGDCC3, COLGALT2, HOXC4, C10orf71, LRRC3, RRP36, TNFAIP2, AC013429.5, NSUN2, CELP, KRABD3, UBE2M, KDM1B, PNPLA1, DHX40, ROR1,
TBCCD1, HDAC6, VWA5B1, MMS19, GPCPD1, PA2G4P2, TWIST2, CTDSPL, PRR5-ARHGAP8, THSD7A, TSPYL2, CAPZA1, RPSAP61, KSR1, TAF7, HSPA1B, RPL21P8, COPA, EPHA4, RUNDC1, ADK, RP11-632C17__A.1, CALN1, RP11-428G5.7, TMEM143,
RP11-390M11.1, TSLIG1, BRCA2, MAN1B1, AC005086.2, SETD1B, FAM193A, RPS3AP6, ZNF100, ZFHX4, ZBTB6, POLR3E, RAB3GAP2, ANAPC7, CCN2, ESD, ZNF132, TSACC, ZNF90P1, TNRC6C, CYP3A4, AHCYL1, STC2, HNF4G, PRSS35,
DEPDC5, MAU2, MMADHC, TMEM160, RPL13AP6, AC090154.1, RENBP, SOCS6, USP1, ISY1, MFN2, UFSP2, TAFA1, CASTOR1, TFG, RAB28, FUT4, ITFG1, AMIGO2, MLKL, REXO4, TRIM33, RPS18P13, MIR9-1HG, BRMS1,
ADAMTS16, VIL1, HMBOX1, BUD13, CFAP96, PCDHGA3, CYP24A1, ARID2, ZNF207, NKAPP1, PRR14, AFG2B, SEC63, POGK, DNAJC25-GNG10, ESPN, CDK20, COPS2, PHF23, CYP1B1, FREM1, TECR, CISD1, TTC27, DGCR2,
SPMIP8, QTRT2, DNAJA3, MLXIPL, RP11-453N18.1, H2BC19P, EXD2, IL11, PARP12, SGCB, ADCY7, ORC6, IGHVII-44-3, XPO7, GPANK1, ZMAT4, RP11-434D12.1, RP11-574F21.3, LEO1, UPF3AP2, TMEM50A, HAP1, CES2, GFPT2, DENND2A,
NSD1, CDIPT, AQP6, NAA15, OTUD7B, PATE4, CTB-50L17.10, RP4-778K6.1, BMP1, USP42, CLIC1, MYLIP, SEMA6C, PDS5A, POC1B, GABRA1, UFM1, EPS15P1, KLHL42, ZNF99, CDC14B, ATP6V1C1, MIOX, RP11-763B22.3, C5orf63
